# Visual loss

Organism: Homo sapiens
Source: Human Phenotype Ontology gene annotations

Loss of visual acuity (implying that vision was better at a certain time point in life). Otherwise the term reduced visual acuity should be used (or a subclass of that).

Genes with this phenotype in their diseases (166):
- ABCA4: cone-rod dystrophy 3 (OMIM:604116)
- ABCD1: adrenoleukodystrophy (OMIM:300100)
- ADAMTS10: Weill-Marchesani syndrome (ORPHA:3449, occasional)
- ADAMTS17 (ADAM metallopeptidase with thrombospondin type 1 motif 17): Weill-Marchesani syndrome (ORPHA:3449, occasional)
- ADGRV1: Usher syndrome type 2 (ORPHA:231178, very frequent)
- AGBL1: Fuchs endothelial corneal dystrophy (ORPHA:98974, frequent)
- AHI1: Joubert syndrome with ocular anomaly (ORPHA:220493, occasional)
- ALMS1: Alstrom syndrome (OMIM:203800); Alström syndrome (ORPHA:64, very frequent)
- ALPK1: retinal dystrophy, optic nerve edema, splenomegaly, anhidrosis, and migraine headache syndrome (OMIM:614979)
- ANKRD55: Oligoarticular juvenile idiopathic arthritis (ORPHA:85410, occasional)
- APTX: coenzyme Q10 deficiency, primary, 1 (OMIM:607426)
- ARSG: Usher syndrome type 3 (ORPHA:231183, very frequent)
- ATP1A3: cerebellar ataxia-areflexia-pes cavus-optic atrophy-sensorineural hearing loss syndrome (OMIM:601338)
- ATXN7: Spinocerebellar ataxia type 7 (ORPHA:94147, frequent)
- BCOR: microphthalmia, syndromic 2 (OMIM:300166)
- BTD: biotinidase deficiency (OMIM:253260)
- C1QTNF5: Late-onset retinal degeneration (ORPHA:67042, frequent); late-onset retinal degeneration (OMIM:605670)
- CA2: autosomal recessive osteopetrosis 3 (OMIM:259730)
- CCND1: Von Hippel-Lindau disease (ORPHA:892, occasional)
- CD247: Oligoarticular juvenile idiopathic arthritis (ORPHA:85410, occasional)
- CDH23: Usher syndrome type 1 (ORPHA:231169, very frequent)
- CEP120: Joubert syndrome with ocular anomaly (ORPHA:220493, occasional)
- CEP41: Joubert syndrome with ocular anomaly (ORPHA:220493, occasional)
- CEP78: Usher syndrome type 3 (ORPHA:231183, very frequent)
- CFH (complement factor H): Autosomal dominant drusen (ORPHA:75376, very frequent)
- CFI: Autosomal dominant drusen (ORPHA:75376, very frequent)
- CLCN7: autosomal dominant osteopetrosis 2 (OMIM:166600)
- CLN3: retinitis pigmentosa 101 (OMIM:621548, 10/10)
- CLRN1: Usher syndrome type 3 (ORPHA:231183, very frequent)
- COL18A1: Knobloch syndrome (ORPHA:1571, frequent)
- COL2A1: Stickler syndrome type 1 (ORPHA:90653, occasional)
- COL7A1: Autosomal recessive generalized dystrophic epidermolysis bullosa, severe form (ORPHA:79408, occasional); Autosomal recessive generalized dystrophic epidermolysis bullosa, intermediate form (ORPHA:89842, occasional)
- COL8A2: Fuchs endothelial corneal dystrophy (ORPHA:98974, frequent)
- COQ2 (coenzyme Q2, polyprenyltransferase): coenzyme Q10 deficiency, primary, 1 (OMIM:607426)
- COX6B1: mitochondrial complex IV deficiency, nuclear type 7 (OMIM:619051, 2/2)
- COX7B: Microphthalmia with linear skin defects syndrome (ORPHA:2556, occasional)
- CSPP1: Joubert syndrome with Jeune asphyxiating thoracic dystrophy (ORPHA:397715, occasional)
- CTSD: neuronal ceroid lipofuscinosis 10 (OMIM:610127)
- CYP1B1: Congenital glaucoma (ORPHA:98976, occasional)
- DNMT3B: Facioscapulohumeral dystrophy (ORPHA:269, occasional)
- DUX4: Facioscapulohumeral dystrophy (ORPHA:269, occasional)
- DUX4L1: Facioscapulohumeral dystrophy (ORPHA:269, occasional)
- EFEMP1 (EGF-like fibulin extracellular matrix protein 1): Autosomal dominant drusen (ORPHA:75376, very frequent)
- ELMO2: primary intraosseous venous malformation (OMIM:606893, 5/6)
- EPM2A: myoclonic epilepsy of Lafora 1 (OMIM:254780)
- EPRS1: leukodystrophy, hypomyelinating, 15 (OMIM:617951, 1/4)
- ESPN: Usher syndrome type 1 (ORPHA:231169, very frequent)
- FBN1: Weill-Marchesani syndrome (ORPHA:3449, occasional)
- FDXR: multiple mitochondrial dysfunctions syndrome 9B (OMIM:620887, 2/2)
- FGFR2: Pfeiffer syndrome type 2 (ORPHA:93259, occasional)
- FLVCR1: Posterior column ataxia-retinitis pigmentosa syndrome (ORPHA:88628, frequent)
- FOXC1: Isolated aniridia (ORPHA:250923, very frequent)
- FRG1 (FSHD region gene 1): Facioscapulohumeral dystrophy (ORPHA:269, occasional)
- GALC: Late-infantile/juvenile Krabbe disease (ORPHA:206443, frequent); Adult Krabbe disease (ORPHA:206448, occasional); Infantile Krabbe disease (ORPHA:206436, occasional)
- GATA2: GATA2 deficiency spectrum (ORPHA:228423, frequent)
- GJB2: KID syndrome (ORPHA:477, frequent)
- GJB6: KID syndrome (ORPHA:477, frequent)
- GNAQ: Sturge-Weber syndrome (ORPHA:3205, occasional)
- GNAS: McCune-Albright syndrome (ORPHA:562, very rare)
- GUCA1A: Central areolar choroidal dystrophy (ORPHA:75377, frequent)
- GUCY2D: Central areolar choroidal dystrophy (ORPHA:75377, frequent)
- HADHA: Long chain 3-hydroxyacyl-CoA dehydrogenase deficiency (ORPHA:5, frequent)
- HARS1: Usher syndrome type 3 (ORPHA:231183, very frequent)
- HCCS (holocytochrome c synthase): Microphthalmia with linear skin defects syndrome (ORPHA:2556, occasional)
- HLA-A (major histocompatibility complex, class I, A): Birdshot chorioretinopathy (ORPHA:179, very frequent)
- HLA-B: Giant cell arteritis (ORPHA:397, occasional)
- HLA-DRB1: Giant cell arteritis (ORPHA:397, occasional)
- HSD17B10: HSD10 disease, infantile type (ORPHA:391428, occasional); HSD10 mitochondrial disease (OMIM:300438)
- HSD17B4 (hydroxysteroid 17-beta dehydrogenase 4): d-bifunctional protein deficiency (OMIM:261515, 21/61)
- IFT140: short-rib thoracic dysplasia 9 with or without polydactyly (OMIM:266920)
- IL2RA: Oligoarticular juvenile idiopathic arthritis (ORPHA:85410, occasional)
- IL2RB: Oligoarticular juvenile idiopathic arthritis (ORPHA:85410, occasional)
- INPP5E (inositol polyphosphate-5-phosphatase E): Joubert syndrome with ocular anomaly (ORPHA:220493, occasional)
- ISCA2: Multiple mitochondrial dysfunctions syndrome type 4 (ORPHA:457406, very frequent)
- KCTD7: progressive myoclonic epilepsy type 3 (OMIM:611726, occasional)
- KIAA0586: Joubert syndrome with Jeune asphyxiating thoracic dystrophy (ORPHA:397715, occasional)
- KIF11: Microcephaly-chorioretinopathy-lymphedema syndrome (ORPHA:2526, occasional)
- LAMC3: occipital pachygyria and polymicrogyria (OMIM:614115, 1/3)
- LCA5: Leber congenital amaurosis 5 (OMIM:604537)
- LSS: cataract 44 (OMIM:616509)
- LTBP2: Weill-Marchesani syndrome (ORPHA:3449, occasional); Congenital glaucoma (ORPHA:98976, occasional)
- MECR (mitochondrial trans-2-enoyl-CoA reductase): Optic Atrophy 16 (OMIM:620629, 2/2)
- MFSD8: neuronal ceroid lipofuscinosis 7 (OMIM:610951)
- MKS1: Joubert syndrome with ocular anomaly (ORPHA:220493, occasional)
- MMP1: Autosomal recessive generalized dystrophic epidermolysis bullosa, severe form (ORPHA:79408, occasional)
- MT-ATP6: Leber hereditary optic neuropathy (OMIM:535000)
- MT-CO1: MELAS (ORPHA:550, frequent)
- MT-CO2: MELAS (ORPHA:550, frequent)
- MT-CO3 (mitochondrially encoded cytochrome c oxidase III): MELAS (ORPHA:550, frequent); Leber hereditary optic neuropathy (OMIM:535000)
- MT-CYB: Leber hereditary optic neuropathy (OMIM:535000)
- MT-ND1: MELAS (ORPHA:550, frequent); Leber hereditary optic neuropathy (OMIM:535000)
- MT-ND2: Leber hereditary optic neuropathy (OMIM:535000)
- MT-ND4: MELAS (ORPHA:550, frequent); Leber hereditary optic neuropathy (OMIM:535000)
- MT-ND4L: Leber hereditary optic neuropathy (OMIM:535000)
- MT-ND5: MELAS (ORPHA:550, frequent); Leber hereditary optic neuropathy (OMIM:535000)
- MT-ND6: MELAS (ORPHA:550, frequent); Leber hereditary optic neuropathy (OMIM:535000)
- MT-TF: MELAS (ORPHA:550, frequent)
- MT-TH: MELAS (ORPHA:550, frequent)
- MT-TL1: MELAS (ORPHA:550, frequent)
- MT-TQ: MELAS (ORPHA:550, frequent)
- MT-TS1: MELAS (ORPHA:550, frequent)
- MT-TS2: MELAS (ORPHA:550, frequent); Usher syndrome type 3 (ORPHA:231183, very frequent)
- MT-TW: MELAS (ORPHA:550, frequent)
- MYO7A: Usher syndrome type 1B (OMIM:276900, 1/1); Usher syndrome type 2 (ORPHA:231178, very frequent); Usher syndrome type 1 (ORPHA:231169, very frequent)
- MYOC: Congenital glaucoma (ORPHA:98976, occasional)
- NDUFB11 (NADH:ubiquinone oxidoreductase subunit B11): Microphthalmia with linear skin defects syndrome (ORPHA:2556, occasional)
- NEU1: Juvenile sialidosis type 2 (ORPHA:93399, occasional); Congenital sialidosis type 2 (ORPHA:93400, occasional)
- NF2: NF2-related schwannomatosis (OMIM:101000, 7/63); Full NF2-related schwannomatosis (ORPHA:637, occasional)
- NHS: Nance-Horan syndrome (OMIM:302350); Nance-Horan syndrome (ORPHA:627, very frequent)
- NOD2: Blau syndrome (ORPHA:90340, occasional)
- NOTCH3: cerebral arteriopathy, autosomal dominant, with subcortical infarcts and leukoencephalopathy, type 1 (OMIM:125310, occasional)
- P4HA2: Giant cell arteritis (ORPHA:397, occasional)
- PAK2 (p21 (RAC1) activated kinase 2): Knobloch syndrome (ORPHA:1571, frequent)
- PAX6 (paired box 6): Isolated aniridia (ORPHA:250923, very frequent)
- PCDH15 (protocadherin related 15): Usher syndrome type 1 (ORPHA:231169, very frequent)
- PDZD7: Usher syndrome type 2 (ORPHA:231178, very frequent)
- PEX13: peroxisome biogenesis disorder 11B (OMIM:614885, 1/1)
- PGK1: glycogen storage disease due to phosphoglycerate kinase 1 deficiency (OMIM:300653, occasional)
- PLA2G6: neurodegeneration with brain iron accumulation 2A (OMIM:256600)
- PMPCB: multiple mitochondrial dysfunctions syndrome 6 (OMIM:617954, 2/5)
- POLA1: X-linked reticulate pigmentary disorder (OMIM:301220)
- POLG: mitochondrial DNA depletion syndrome 4a (OMIM:203700)
- POLG2: mitochondrial dna depletion syndrome 16B (neuroophthalmic type) (OMIM:619425, 1/1)
- PRDM5: Brittle cornea syndrome (ORPHA:90354, frequent)
- PRPH2: Central areolar choroidal dystrophy (ORPHA:75377, frequent)
- PRPS1: Arts syndrome (OMIM:301835)
- PSAP: Infantile Krabbe disease (ORPHA:206436, occasional)
- PTPN2: Oligoarticular juvenile idiopathic arthritis (ORPHA:85410, occasional)
- PTPN22: Giant cell arteritis (ORPHA:397, occasional); Oligoarticular juvenile idiopathic arthritis (ORPHA:85410, occasional)
- SLC19A2: Thiamine-responsive megaloblastic anemia syndrome (ORPHA:49827, occasional); thiamine-responsive megaloblastic anemia syndrome (OMIM:249270)
- SLC4A11: Fuchs endothelial corneal dystrophy (ORPHA:98974, frequent)
- SLC52A2: Brown-Vialetto-van Laere syndrome 2 (OMIM:614707, occasional)
- SMCHD1: Facioscapulohumeral dystrophy (ORPHA:269, occasional); Hyposmia-nasal and ocular hypoplasia-hypogonadotropic hypogonadism syndrome (ORPHA:2250, frequent)
- SNX10: autosomal recessive osteopetrosis 8 (OMIM:615085, 7/8)
- SOST: sclerosteosis 1 (OMIM:269500, 1/1)
- SOX2 (SRY-box transcription factor 2): Anophthalmia/microphthalmia-esophageal atresia syndrome (ORPHA:77298, frequent)
- SPATA7: Leber congenital amaurosis 3 (OMIM:604232, 10/10)
- SPTBN1: developmental delay, impaired speech, and behavioral abnormalities (OMIM:619475, 1/29)
- SRD5A3: SRD5A3-congenital disorder of glycosylation (OMIM:612379, 7/7); SRD5A3-CDG (ORPHA:324737, frequent)
- ST3GAL5 (ST3 beta-galactoside alpha-2,3-sialyltransferase 5): GM3 synthase deficiency (OMIM:609056)
- STAT4: Oligoarticular juvenile idiopathic arthritis (ORPHA:85410, occasional)
- TAT (tyrosine aminotransferase): Tyrosinemia type 2 (ORPHA:28378, occasional)
- TBC1D24 (TBC1 domain family member 24): developmental and epileptic encephalopathy, 16 (OMIM:615338)
- TCF4: Fuchs endothelial corneal dystrophy (ORPHA:98974, frequent)
- TCOF1: Treacher Collins syndrome 1 (OMIM:154500)
- TEFM (transcription elongation factor, mitochondrial): combined oxidative phosphorylation deficiency 58 (OMIM:620451, 1/1)
- TEK (TEK receptor tyrosine kinase): Congenital glaucoma (ORPHA:98976, occasional)
- TFG: hereditary spastic paraplegia 57 (OMIM:615658, 2/2)
- TGFBI: Lattice corneal dystrophy type I (ORPHA:98964, very frequent)
- TIMM8A: Mohr-Tranebjaerg syndrome (ORPHA:52368, occasional)
- TIMP3: Sorsby fundus dystrophy (ORPHA:59181, very frequent)
- TINF2: Revesz syndrome (OMIM:268130, 1/1)
- TRIM44: Isolated aniridia (ORPHA:250923, very frequent)
- TUBB3: Cortical dysgenesis with pontocerebellar hypoplasia due to TUBB3 mutation (ORPHA:300570, occasional)
- UCHL1: early-onset progressive neurodegeneration-blindness-ataxia-spasticity syndrome (OMIM:615491, 6/6)
- USH1C: Usher syndrome type 1B (OMIM:276900, 1/1); Usher syndrome type 1 (ORPHA:231169, very frequent)
- USH1G: Usher syndrome type 1 (ORPHA:231169, very frequent)
- USH2A: Usher syndrome type 2 (ORPHA:231178, very frequent)
- VCAN: Wagner disease (ORPHA:898, occasional); Wagner disease (OMIM:143200)
- VHL: Von Hippel-Lindau disease (ORPHA:892, occasional)
- WAC (WW domain containing adaptor with coiled-coil): Facial dysmorphism-developmental delay-behavioral abnormalities syndrome due to WAC point mutation (ORPHA:466950, occasional)
- WHRN: Usher syndrome type 2 (ORPHA:231178, very frequent)
- XYLT2 (xylosyltransferase 2): Spondylo-ocular syndrome (ORPHA:85194, very frequent)
- ZEB1: Fuchs endothelial corneal dystrophy (ORPHA:98974, frequent)
- ZNF469: brittle cornea syndrome 1 (OMIM:229200); Brittle cornea syndrome (ORPHA:90354, frequent)
- ZNHIT3: PEHO syndrome (ORPHA:2836, very frequent)

Genes in whose patients this phenotype was looked for and not seen (1):
- COL4A1 (collagen type IV alpha 1 chain): retinal arterial tortuosity (OMIM:180000, 0/3)

Further genes annotated to more specific terms (108):
- ADAM9 (ADAM metallopeptidase domain 9)
- AGTPBP1 (ATP/GTP binding carboxypeptidase 1)
- AIP (AHR interacting HSP90 co-chaperone)
- AIPL1 (AIP like 1 HSP90 co-chaperone)
- AKT1 (AKT serine/threonine kinase 1)
- APOE (apolipoprotein E)
- ARL3 (ARF like GTPase 3)
- ATF6 (activating transcription factor 6)
- BAP1 (BRCA1 associated deubiquitinase 1)
- BRAF (B-Raf proto-oncogene, serine/threonine kinase)
- C19orf12 (chromosome 19 open reading frame 12)
- CACNA1F (calcium voltage-gated channel subunit alpha1 F)
- CACNA2D4 (calcium voltage-gated channel auxiliary subunit alpha2delta 4)
- CARS2 (cysteinyl-tRNA synthetase 2, mitochondrial)
- CDHR1 (cadherin related family member 1)
- CEP164 (centrosomal protein 164)
- CEP290 (centrosomal protein 290)
- CFAP410 (cilia and flagella associated protein 410)
- CFAP418 (cilia and flagella associated protein 418)
- CFHR1 (complement factor H related 1)
- CFHR3 (complement factor H related 3)
- CHM (CHM Rab escort protein)
- CLN5 (CLN5 lysosomal BMP synthase)
- CLN6 (CLN6 transmembrane ER protein)
- CLN8 (CLN8 transmembrane ER and ERGIC protein)
- CNGA3 (cyclic nucleotide gated channel subunit alpha 3)
- COL17A1 (collagen type XVII alpha 1 chain)
- CRX (cone-rod homeobox)
- CTNNB1 (catenin beta 1)
- CYP4V2 (cytochrome P450 family 4 subfamily V member 2)
- DCN (decorin)
- DNAJC30 (DnaJ heat shock protein family (Hsp40) member C30)
- DNM1L (dynamin 1L)
- DRAM2 (DNA damage regulated autophagy modulator 2)
- EXOSC3 (exosome component 3)
- EXOSC8 (exosome component 8)
- EXOSC9 (exosome component 9)
- FA2H (fatty acid 2-hydroxylase)
- FASTKD5 (FASTK mitochondrial RNA regulator 5)
- FSD1L (fibronectin type III and SPRY domain containing 1 like)
- HMBS (hydroxymethylbilane synthase)
- HMCN1 (hemicentin 1)
- IFT54 (intraflagellar transport 54)
- INVS (inversin)
- IQCB1 (IQ motif containing B1)
- KARS1 (lysyl-tRNA synthetase 1)
- KIAA1549 (KIAA1549)
- KRAS (KRas proto-oncogene, GTPase)
- LRP2 (LDL receptor related protein 2)
- MAP2K1 (mitogen-activated protein kinase kinase 1)
- MAP2K2 (mitogen-activated protein kinase kinase 2)
- MEN1 (menin 1)
- MERTK (MER proto-oncogene, tyrosine kinase)
- MFN2 (mitofusin 2)
- MTTP (microsomal triglyceride transfer protein)
- NBAS (NBAS subunit of NRZ tethering complex)
- NDUFS2 (NADH:ubiquinone oxidoreductase core subunit S2)
- NF1 (neurofibromin 1)
- NMNAT1 (nicotinamide nucleotide adenylyltransferase 1)
- NPHP1 (nephrocystin 1)
- NPHP3 (nephrocystin 3)
- NPHP4 (nephrocystin 4)
- OAT (ornithine aminotransferase)
- OPA1 (OPA1 mitochondrial dynamin like GTPase)
- OPN1LW (opsin 1, long wave sensitive)
- OPN1MW (opsin 1, medium wave sensitive)
- PCYT1A (phosphate cytidylyltransferase 1A, choline)
- PDGFB (platelet derived growth factor subunit B)
- PEX7 (peroxisomal biogenesis factor 7)
- PHYH (phytanoyl-CoA 2-hydroxylase)
- PIK3CA (phosphatidylinositol-4,5-bisphosphate 3-kinase catalytic subunit alpha)
- PITPNM3 (PITPNM family member 3)
- PNPLA6 (patatin like domain 6, lysophospholipase)
- POC1B (POC1 centriolar protein B)
- PPT1 (palmitoyl-protein thioesterase 1)
- PROM1 (prominin 1)
- RAB28 (RAB28, member RAS oncogene family)
- RAX2 (retina and anterior neural fold homeobox 2)
- RDH11 (retinol dehydrogenase 11)
- RDH5 (retinol dehydrogenase 5)
- RHO (rhodopsin)
- RIMS1 (regulating synaptic membrane exocytosis 1)
- RLBP1 (retinaldehyde binding protein 1)
- RP1L1 (RP1 like 1)
- RPGR (retinitis pigmentosa GTPase regulator)
- RPGRIP1 (RPGR interacting protein 1)
- RS1 (retinoschisin 1)
- SDCCAG8 (SHH signaling and ciliogenesis regulator SDCCAG8)
- SEMA4A (semaphorin 4A)
- SH3BP2 (SH3 domain binding protein 2)
- SLC25A46 (solute carrier family 25 member 46)
- SMARCB1 (SWI/SNF related BAF chromatin remodeling complex subunit B1)
- SMARCE1 (SWI/SNF related BAF chromatin remodeling complex subunit E1)
- SMO (smoothened, frizzled class receptor)
- SON (SON DNA and RNA binding protein)
- SUFU (SUFU negative regulator of hedgehog signaling)
- TERT (telomerase reverse transcriptase)
- TLCD3B (TLC domain containing 3B)
- TNFRSF11A (TNF receptor superfamily member 11a)
- TPP1 (tripeptidyl peptidase 1)
- TRAF7 (TNF receptor associated factor 7)
- TREX1 (three prime repair exonuclease 1)
- TTLL5 (tubulin tyrosine ligase like 5)
- UBAP1L (ubiquitin associated protein 1 like)
- UNC119 (unc-119 lipid binding chaperone)
- VRK1 (VRK serine/threonine kinase 1)
- WDR19 (WD repeat domain 19)
- ZNF408 (zinc finger protein 408)

Identifier: HP:0000572
Synonyms: Loss of vision; Vision loss
Parent terms: is a Visual impairment
Child terms with annotated genes: Progressive visual loss (138); Nonprogressive visual loss (2)
